# B cell activation

Organism: Xenopus tropicalis
Source: Gene Ontology annotations
Aspect: biological process
Evidence codes: IBA biological aspect of ancestor; ISS sequence or structural similarity

The change in morphology and behavior of a mature or immature B cell resulting from exposure to a mitogen, cytokine, chemokine, cellular ligand, or an antigen for which it is specific.

Genes annotated directly (1):
- prkcb (protein kinase C beta): acts upstream of or within, ISS

Genes annotated directly: involved in, IBA (4):
cd22, rasgrp1, malt1, bank1

Further genes annotated to more specific terms (13):
- kit (KIT proto-oncogene receptor tyrosine kinase)
- rag1 (recombination activating gene 1)
- rnf168 (ring finger protein 168, E3 ubiquitin protein ligase)
- cd79b (CD79b molecule)
- gpr183.2 (G protein-coupled receptor 183, gene 2)
- rabl3 (RAB, member of RAS oncogene family-like 3)
- cd19 (CD19 molecule)
- sanbr (SANT and BTB domain regulator of CSR)
- cd40lg (CD40 ligand (TNF superfamily, member 5, hyper-IgM syndrome))
- cd79a (CD79a molecule)
- batf (basic leucine zipper transcription factor, ATF-like)
- tpd52 (tumor protein D52)
- flt3 (fms related tyrosine kinase 3)

Identifier: GO:0042113
Synonyms: B lymphocyte activation; B-cell activation; B-lymphocyte activation
Parent terms: is a lymphocyte activation
Child terms with annotated genes: B cell activation involved in immune response (5); B cell differentiation (7); B cell proliferation (2)
